Organism: Homo sapiens
Source: Harmonizome dataset GO Biological Process Annotations
Set type: biological process
Association: gene-biological process associations from curated gene annotations
Measurement: association by literature curation

Genes (4):
- MICAL2 (microtubule associated monooxygenase, calponin and LIM domain containing 2)
- MRTFA (myocardin related transcription factor A)
- SRF (serum response factor)
- NKX2-5 (NK2 homeobox 5)

Gene set: positive regulation of transcription via serum response element binding
Any process that increases the frequency, rate or extent of the specifically regulated synthesis of RNA from DNA encoding a specific set of genes as a result of a transcription factor interacting with a serum response element (SRE). A serum response element is a short sequence with dyad symmetry found in the promoters of some of the cellular immediate-early genes, regulated by serum. (Gene Ontology, GO_0010735)
Link: http://amigo.geneontology.org/amigo/term/GO:0010735
